Organism: Mus musculus
Source: Enrichr library Allen Brain Atlas
Set type: genes expressed above or below the brain average in a brain structure
Resource: http://www.brain-map.org/

Up-regulated or higher (301):
Abcd2, Abtb1, Ccr10, Aco1, Acsl1, Acsl6, Acvr1b, Adamts9, ADSS, Afap1l1, Afg1l, Aggf1, Akap6, Akirin1, Alg6, Amigo1, Ankra2, Apba2, Apbb1, Arfgap3, Arfgef1, Arhgap25, Arhgap26, Arhgap32, Arhgef17,
Arhgef25, Arl5c, Arnt, Arx, Atg4c, Atoh8, Atp1a1, Atp2a2, Atp2b2, Atp6v1h, Bhlhe40, Blnk, Bnip3, Bpnt1, Brd7, Brsk1, C11ORF57, C17ORF59, C9ORF16, Cacnb4, Cacng2, Camk1g, Camk2g, Cav2, Ccdc81,
CCL21, Cdh12, Cdipt, Cdkl5, Cenpb, Chac1, Chmp1a, Chsy3, Clk3, Clspn, Clstn2, Col24a1, Coq9, Ctnna2, Cuzd1, Cxxc5, Cyfip2, Cyrib, Dcbld2, Ddx27, Dennd5b, Dhrs1, Dkk3, Dkkl1, Dolpp1,
Dpp8, Drp2, Dus4l, Dusp3, Dync2i1, E2f3, Ecd, Efhd2, Efna5, Ell2, Elp2, Ephb6, Exoc8, Extl1, FAM205A, Fam3c, Fam8a1, Fat3, Fbxl3, Fbxo9, Ferry3, Fgf9, Fgfr1op2, Fhod3, Flii,
Fmn2, Foxn4, Foxo3, Gadd45a, Gale, Gas2l3, Gask1b, Gba2, Gca, Gcc1, Gfra2, Gipc1, Gnai1, Gnl1, Gpcpd1, Gpd2, Gpr176, Gpr20, Gpr21, Grm3, Gsc2, Hddc3, Hdlbp, Hecw2, Hes1,
Hgs, Hs3st2, Hsd11b1, Ide, Ier3, Ier5, Igfbp4, Igsf21, Igsf9b, Il17ra, Inppl1, Irgq, Itgav, Jdp2, Kcnh7, Kcnk2, Kcnq5, Kcnt2, Kdm2a, Khdrbs3, KIAA1107, KIAA1715, Kif5c, Klf9, Klhl20,
Krit1, Krt80, Lasp1, Leng9, Limch1, LOC100129361, Lratd2, Lrp1, Ly6e, Mapk10, Marchf5, Lpcat4, Hgf, Mib1, Mical1, Mical2, Mical3, Mmadhc, Mphosph6, Mras, Mrpl48, Msh5, Mtpn, Myl4, Myo5a,
Myo9b, Ndfip2, Ndufc2, Ndufs4, Nexn, Niban1, Arc, Ntm, Nudt14, Or10j5, Or2b11, Osbpl3, P4ha3, Pak5, Pamr1, Pcdha12, Pcnx2, Pdlim1, Pex11a, Phyh, Phyhipl, Pik3r1, Pip4k2a, Pip5k1c, Pir,
Plcg1, Polr3h, Pop4, Pou5f2, Ppfia3, Ppid, Ppm1k, Ppm1l, Ppme1, Ppp1ca, Ppp6c, Ppp6r1, Ppt1, Ppwd1, Prickle1, Prkcb, Psmd7, Psme4, Psmf1, Ptpn11, Purb, Qtman, Rab11fip4, Rab1a, Rad18,
Rap1gds1, Rbm6, Rell1, Rftn2, Rhobtb2, Rmnd5a, Rnf24, Rnf8, Rock2, Rp9, Rpap3, Rxfp1, Satb1, Satb2, Scn1b, Sel1l, Serinc2, Serpini2, Sgtb, Sh3gl3, Slc1a2, Slc30a4, Slc60a1, Slc8a1, Slitrk5,
Smap1, Snx25, Soat2, Sorcs1, Spire1, Spry2, Srpx, Srr, Stac2, Stub1, Stx1a, Sulf2, Syt12, Syt13, Sytl2, Taf9, Tanc2, Tbr1, Tbrg1, Timm8b, Tmem196, Tmem247, Tmem33, Tmem44, Tnpo2,
Top2b, Tpd52, Trak2, Ttc7, Txndc15, Ubxn1, Ubxn6, Unc13a, Vipr1, Vmp1, Vps29, Vps72, Vps8, Wdr4, Wdr5, Wdr91, Wnt10a, Ypel3, Zc3h14, Zdhhc9, Zfp281, Zfp637, Zfp830, Zic4, ZNF790,
Zw10

Down-regulated or lower (300):
A2m, Aarsd1, Adam28, Adamts2, Adamts6, Adcy7, Adh7, Akna, Akr1d1, Aldh9a1, Amigo2, Amy2b, Hap1, Apool, Aqp4, Arhgef40, Art4, Aspm, Aspn, Atf3, Atoh1, Atp13a4, Atp5pf, Avil, Axin1,
B3gnt8, Baiap3, Bpifa1, Bpifa3, Brs3, Btd, C10ORF76, C15ORF26, C16ORF62, C17ORF98, C1ql2, C1qtnf6, C21ORF62, C4ORF51, C8ORF37, Cachd1, Cacng5, Calb2, Carmil3, Cav1, Cbln3, Ccdc106, Ccdc61, Ccne2, Cd74,
Cd96, Cdc42ep5, Cdh23, Cdkal1, Cfh, Chad, Chpt1, Chrm5, Clic6, Clrn3, Cmtm8, Col4a5, Col5a2, Col9a1, Cox16, Cp, Creb3l1, Crispld2, Ctf1, Ctnna3, Ctss, Cyp1b1, Cyp26a1, Cyp2e1, Dcaf10,
Dlk1, Dnajc5g, Dnase2a, Dppa4, Dpysl5, Dscam, Dsp, Ece2, Eddm3b, Elmo3, Eml6, Emp1, Enox2, Entpd2, Exosc1, Exosc3, Fabp12, Fam161a, Fam170b, Fam89b, Fbxo10, Fcer1g, Fcgrt, Fgfr1, Fhl1,
Folr2, Frrs1, Fstl1, Fzd8, Gabrg1, Gabrq, Galr1, Gch1, Gemin4, Get1, Gfra1, Gfus, Glb1l3, Glp1r, Glra1, Glra3, Glud1, Gmps, Gnat1, Gpc6, Gpn3, Gpr108, Gpr139, Gpr171, Gpr45,
Grb10, Gucy2f, Hepacam2, Higd1a, Hmgcs2, Hopx, Hormad1, Hoxb13, Hsd17b2, Htr2c, Ifi204, Igf2, Il13ra1, Il17rb, Il17rc, Inpp4b, Isl1, Islr, Isoc1, Itga3, Itih3, Kcnd3, Kcne4, Kcnh8, Kcnj13,
Kctd19, Klhl34, Krcc1, Krt14, Lcn9, Lctl, Ldoc1, Letmd1, Lgals8, Lhfpl3, Lhx5, Lmbr1l, Lrat, Lrig1, Macrod1, Mageb1, Maob, Mapk12, Mapkap1, Ebf3, Masp2, Med8, Megf11, Mep1b, Mettl21a,
Mgp, Micall2, Mlc1, Mmel1, Mmp9, Mtss1, Mycbpap, Myl9, Mylk, N4bp2, NAT6, Necab2, Nfe2l2, Nlrc5, Myc, Nr2e3, Nrg4, Nrp2, Nts, Nutf2, Oprm1, Ostc, Palb2, Pank2, Panx3,
Pbx3, Pcbp3, Pcsk6, Pdlim2, Peg10, Pgm1, Pigv, Pknox1, Pla2g7, Plcd1, Pnck, Pnoc, Pofut2, Pou4f1, Ppih, Ppp2r2b, Prkca, Rbm47, Rbp1, Rec8, Ret, Rfx3, Rinl, Rlbp1, Samhd1,
Scarb1, Sdc4, Sebox, Sell, Serpinf1, Serping1, Serpinh1, Sgpp1, Slamf7, Slc13a3, Slc15a3, Slc17a6, Slc18a2, Slc22a12, Slc22a13, Slc22a5, Slc25a24, Slc2a4, Slc34a1, Slc38a4, Slc39a12, Slc4a9, Slc5a3, Slc6a11, Slc6a12,
Slc6a4, Slc8a3, Smoc1, Smpd2, Smtn, Sntb1, Snx20, Snx22, Sox13, Sparc, Spint2, Srebf1, Srpra, Stat1, Stat3, Styxl2, Suv39h2, Tacr3, TAS2R1, Tbc1d4, Polk, Tfpi, Tgfbr2, Tmem106c, Tmem176a,
Tmprss11a, Tmub1, Tnip3, Tspan4, Tube1, Txnip, Tyr, Uap1l1, Ung, Upf2, Vangl2, Vat1l, Vav1, Vpreb3, Vsx2, Zbtb20, Zbtb49, Zcchc12, Zfhx3, Zfp263, Zfp423, Zfp521, Zfp618, ZNF658, Zng1

Gene list: layer 6 of PCx
